Set: PMC1501125__F1
Species: Homo sapiens
Database: Harmonizome dataset PFOCR Pathway Figure Associations 2024
Description: WNT Pathway in Colorectal Carcinomas Stratified by Microsatellite Instability (Pathway Figure Optical Character Recognition, )
Study: PMC1501125
Link: https://pfocr.wikipathways.org/figures/PMC1501125__F1.html
Set type: pathway
Association: protein-pathway associations extracted from figures in published literature
Measurement: association by literature curation

Genes (7):
APC CDH1 CTNNB1 GSK3B PTEN TCF4 TP53
